aliphatic desulfoglucosinolate sulfotransferase activity
Arabidopsis thaliana, Gene Ontology annotations

Catalysis of the reaction: 3'-phosphoadenylyl sulfate + an aliphatic (Z)-desulfo-glucosinolate = a (Z)-omega-(methylsulfanyl)-N-sulfo-alkylhydroximate S-glucoside + adenosine 3',5'-bisphosphate + H+.

Identifier: GO:0120527
Parent terms: is a sulfotransferase activity
Aspect: molecular function
Evidence codes: EXP inferred from experiment; IDA direct assay; IEA electronic annotation

Genes annotated directly (2):
- SOT17 (sulfotransferase 17): enables, IEA
- SOT18 (desulfo-glucosinolate sulfotransferase 18): enables, EXP PMID:16367753; IDA PMID:19077143; IEA
